Organism: Homo sapiens
Source: DSigDB
Evidence: text mining of abstracts

Genes named with it (1):
- KSR1 (kinase suppressor of ras 1): PMID 23201272, 22712292, 20305019, 23446293, 24839441, 20797804

Compound: Carbenicillin disodium
